Organism: Homo sapiens
Source: ChEA3 tissue library, innate immunity
Content: genes co-expressed with the factor in samples of this tissue

Co-expressed genes (300):
USP17L7 ACTG1P22 RP11-645C24.6 CTD-2036J7.1 RP11-60E8.3 DEFB135 AC002519.6 H1-9P RP11-98D18.7 RPEP4 RP11-147L13.7 EVX2 HMGB1P9 RPL7AP2 ZNF807P RP11-793H4.1 KLHL31 MT1P3 AC098831.4 AC005776.1 USP17L23 CTD-3233P19.8 RP11-1212A22.7 SUSD5 AC074338.4
RP11-67P15.1 RP11-190C22.1 RPEL1 RP3-370M22.8 RPS4XP9 RP11-763B22.7 SHISA8 OACYLP RP11-342M3.2 RP11-193H5.8 PCDHGA7 SGCA PFN1P3 AC002075.4 AC108938.5 BRI3BPP1 RP11-111F5.2 RP11-420K14.6 IFNWP2 EIF3LP2 JMJD7-PLA2G4B RPL23AP3 TACR1 RP11-391L3.5 SDR16C6P
BMS1P16 IGHV3-53 RP3-399J4.4 ABCB11 RPL12P29 ZNF813 RP11-295B17.6 MESP1 ZNF75D RP11-539G18.1 POU5F2 SLC4A9 PLGLB2 TNPO1P1 NTN5 TRIM60P18 CTD-3145H4.1 AKR1B10P2 P2RX5 TEKT3 FBXL4 SLC35C1 UGT1A7 DAAM2 SELE
RP11-311P8.2 TMSB10P1 DHFR2 ZNF587P1 ITPRID1 FAM163A AC009487.6 RPL21P39 SPAAR UGT2B7 USP26 HMCN2 KATNB1 CCDC73 ULK4P2 PNLIPP1 RPL7AP30 FTLP6 TSSK3 NPM1P34 ZNF454 FGF22 USP17L2 ELMOD3 SLC25A26
RP11-219A15.1 INSC FRMPD3 IGHV1-24 SMARCAL1 ZFP37 RP11-318G8.2 PDK2 RPL23AP2 FBXO40 RPS11P5 DUX4L37 GPR18 RPL21P33 CCDC141 ERMARD BARX2 GRM7 RP11-692N5.2 RP11-687F6.4 RPL5P3 YBX1P10 PLGLB1 RP11-367G18.2 RPL9P7
SCML4 RPL21P122 PRMT8 C1orf210 EEF1A1P3 TOE1 ASMT CD79B SLC41A3 RP11-1305N21.3 TTC27 LYPD6B CTSE AKAP19 B3GLCT IGHG1 RP4-635E18.9 TSSK2 LMNTD1 RPL7P44 RP11-927P21.7 SLC22A9 AP1G2 CCDC192 TMPRSS11BNL
DHRS12 RPL10P3 TMEM239 AC013474.4 ZNF662 AC006386.1 AC012005.1 DUX4L50 EFHC2 RP11-351I24.3 CROCCP2 RP3-393P12.1 RP11-927P21.5 ST6GAL1 PFN1P2 FTLP10 AGBL1 CCDC81 WNK4 SLC1A1 ABHD12B BP-21201H5.1 RP13-93L13.2 TMEM154 RP11-889L3.1
NR2C1 RPL21P7 RHOXF2 SSPN CASQ2 TMEM210 EDRF1 WDSUB1 CPB1 KIAA1755 RP11-680E19.1 IMPG2 RAD9B MIA2 RP11-848G14.2 SULT1E1 RP11-56B16.2 RP11-34P1.1 TRBJ2-7 LINC00674 DENND6A VWA7 TAS2R4 RP11-177B4.1 RP11-566K19.12
AC009967.3 AC063976.7 DPH6 BRAT1 CLDN10 PFN1P8 NIF3L1 IGHVII-23-1 C3orf86P COL20A1 ZNF468 CFAP299 PALS2 CLLU1 BEND7 KLK7 PROCA1 ZNF430 SACK1C RC3H2 AP4B1 TMCO4 SLC26A8 SSX5 NPC1L1
ST8SIA6 CHMP4C SHC1P2 NUAK2 RFT1 RP5-1000K24.2 TNFRSF13C SPATA3 POU5F1B SIPA1L3 LTV1 CRTC3 PHB1P20 CELA3B TLCD4 NIP7 DCAF5 HTR3B AKR7L TLR9 GP2 ZNF836 ATP5MGL DYNC1I1 PAEP
CLCN6 AC107081.1 PDILT PTPRB PROSER1 RP13-104F24.1 WSCD2 IGHD CYP8B1 TLE2 RP11-849H4.2 RP11-134E15.2 CELA2A MUC21 SLC30A10 KCNJ16 ODAPH CDKL1 RSPH10B2 PDCD2 AC019109.1 SOWAHD NUGGC LBH MOG
BTN2A2 NPAP1P3 NDUFAF6 CTCFL PLEKHN1 ZNF236 ODAD1 PVRIG RP11-1023L17.1 AL513412.1 RP11-382D8.5 GLT8D2 AC004980.9 CEP57L1 DOCK8-AS1 CDH26 PARGP1 RP11-365F18.3 TMEM40 ZSCAN25 SPTB RP11-1277A3.2 CDC37L1 TEX35 RPL18AP15

Transcription factor: HSFY1 (heat shock transcription factor Y-linked 1)
